Gene list: PE(24:1(15Z)/18:4(6Z,9Z,12Z,15Z))
Species: Homo sapiens
Database: Harmonizome dataset HMDB Metabolites of Enzymes
Link: http://www.hmdb.ca/metabolites/HMDB09756
Set type: metabolite
Association: protein-metabolite associations by manual literature curation
Measurement: association by literature curation

Genes (42):
- ABHD4 (abhydrolase domain containing 4, N-acyl phospholipase B)
- ATP10A (ATPase phospholipid transporting 10A (putative))
- ATP10B (ATPase phospholipid transporting 10B (putative))
- ATP10D (ATPase phospholipid transporting 10D (putative))
- ATP11A (ATPase phospholipid transporting 11A)
- ATP11B (ATPase phospholipid transporting 11B (putative))
- ATP11C (ATPase phospholipid transporting 11C (ATP11C blood group))
- ATP8A1 (ATPase phospholipid transporting 8A1)
- ATP8A2 (ATPase phospholipid transporting 8A2)
- ATP8B1 (ATPase phospholipid transporting 8B1)
- ATP8B2 (ATPase phospholipid transporting 8B2)
- ATP8B3 (ATPase phospholipid transporting 8B3)
- ATP8B4 (ATPase phospholipid transporting 8B4 (putative))
- ATP9A (ATPase phospholipid transporting 9A)
- CEPT1 (choline/ethanolamine phosphotransferase 1)
- NAPEPLD (N-acyl phosphatidylethanolamine phospholipase D)
- PEBP1 (phosphatidylethanolamine binding protein 1)
- PEBP4 (phosphatidylethanolamine binding protein 4)
- PEMT (phosphatidylethanolamine N-methyltransferase)
- PISD (phosphatidylserine decarboxylase)
- PLA2G10 (phospholipase A2 group X)
- PLA2G12B (phospholipase A2 group XIIB)
- PLA2G1B (phospholipase A2 group IB)
- PLA2G2D (phospholipase A2 group IID)
- PLA2G2E (phospholipase A2 group IIE)
- PLA2G2F (phospholipase A2 group IIF)
- PLA2G3 (phospholipase A2 group III)
- PLA2G4A (phospholipase A2 group IVA)
- PLA2G4B (phospholipase A2 group IVB)
- PLA2G5 (phospholipase A2 group V)
- PLA2G6 (phospholipase A2 group VI)
- PLD1 (phospholipase D1)
- PLD2 (phospholipase D2)
- PLD3 (phospholipase D family member 3)
- PLD4 (phospholipase D family member 4)
- PLSCR1 (phospholipid scramblase 1)
- PLSCR2 (phospholipid scramblase 2)
- PLSCR3 (phospholipid scramblase 3)
- PLSCR4 (phospholipid scramblase 4)
- PLSCR5 (phospholipid scramblase family member 5)
- PLTP (phospholipid transfer protein)
- SELENOI (selenoprotein I)
